GO term: positive regulation of urothelial cell proliferation
Species: Homo sapiens
Database: Gene Ontology annotations
Description: Any process that activates or increases the rate or extent of urothelial cell proliferation.
Identifier: GO:0050677
Synonyms: up regulation of urothelial cell proliferation; up-regulation of urothelial cell proliferation; upregulation of urothelial cell proliferation
Parent terms: is a regulation of urothelial cell proliferation; is a positive regulation of epithelial cell proliferation
Regulates: positively regulates urothelial cell proliferation
Aspect: biological process
Evidence codes: IDA direct assay

Genes annotated directly (1):
- FGF10 (fibroblast growth factor 10): acts upstream of or within, IDA PMID:11923311 | involved in, IDA PMID:11923311
